# biotinidase deficiency pathway

Organism: Rattus norvegicus
Source: Rat Genome Database Pathway Ontology annotations
Evidence codes: ISO sequence orthology

A late onset form of multiple carboxylase deficiency due to defects in the biotin recycling biotinidase enzyme.

Genes annotated directly (3):
- Btd (biotinidase): ISO from SMPDB
- Hlcs (holocarboxylase synthetase): ISO from SMPDB
- Spcs1 (signal peptidase complex subunit 1): ISO from SMPDB

Identifier: PW:0002254
Parent terms: is a multiple carboxylase deficiency pathway
